microRNA set: IGLON5
Species: Homo sapiens
Database: miEAA, NPInter mature

microRNAs (5):
- hsa-miR-30b-3p
- hsa-miR-147a
- hsa-miR-574-3p
- hsa-miR-297
- hsa-miR-3141
